Gene list: PMC8858629-CTM2-12-e702-s004.xlsx-LC DN-gene
Species: Homo sapiens
Database: Enrichr library Rummagene signatures
Study: PMC8858629
Set type: gene sets mined from supplementary tables of open-access papers
Resource: https://rummagene.com/

Labelled down (162):
ANXA1 ARF4 BGN BRIX1 BTF3 BUD31 BZW1 C1QTNF3 CCN1 CCN2 CCT2 CHAD CHCHD2 CHCHD2P9 CLEC3A CNBP CNMD COL2A1 CST3 CYCS CYTL1 DAB2 DDX21 DMKN DOK5
DUSP14 EEF1B2 EIF2S1 EIF3D EIF3J EIF3M EIF4A1 EIF4EBP1 ELK3 ELN ELOC ENO1 ERRFI1 EVA1A FABP5 FABP5P3 FHL2 FKBP1A FKBP1C FRZB GADD45A GADD45B HERPUD1 HMOX1 HSPB1
IL33R ILF2 ITM2A LDHA LDHB LIMA1 LMNA MAP1LC3B MAP1LC3B2 MGP MIA MRPL32 MRPL44 MRPS6 MSMP MT1X MT2A MTHFD2 MYL12A MYL12B NACA NDUFAF4 NME1 NOB1 NOP16
NOP58 NPM1 NUCLEOLIN PA2G4 PCOLCE PCOLCE2 PDCD6 PFN1 PGK1 PLAUR PNP PPA1 PPDPF PRDX1 PRDX4 PYURF RACK1 RAN RBP4 RPF2 RPL11 RPL18 RPL19 RPL24 RPL26
RPL26L1 RPL29 RPL30 RPL32 RPL34 RPL35A RPL37 RPL39 RPL5 RPL6 RPL7A RPS10 RPS13 RPS15A RPS21 RPS23 RPS24 RPS25 RPS27A RPS28 RPS3 RPS4X RPS7 RPS8 RRP15
RSL1D1 RSL24D1 S100B SBDS SCRG1 SDHA SERF2 SF3B6 SLC25A5 SLC3A2 SNAPC1 SNORC SNRPB SNRPD1 SPARC SQSTM1 SRSF7 SSR3 STC2 SUB1 SYPL1 TAGLN TALDO1 TFAM TIMM13
TIMM8A TKT TM4SF1 TNFRSF12A TNFRSF1A TOMM5 TUBA1C TXN TXNRD1 VDAC2 WFDC3 ZFP36
